Organism: Homo sapiens
Source: DisGeNET, all sources
Class: Disease or Syndrome

Score below 0.1, mostly text-mined (8):
CYP2C9, F2, PLAT, PLG, CYP4F2, HPSE, VKORC1, C20orf181

Disease: Prosthetic Valve Thrombosis
UMLS: C1709735
